Organism: Homo sapiens
Source: Enrichr library Rare Diseases AutoRIF ARCHS4 Predictions
Set type: genes associated with a disease
Resource: https://amp.pharm.mssm.edu/geneshot/

Genes (200):
ALAD, CPN1, BHMT, SEMA4G, SLCO1B1, CYP2D6, ACSM2A, APOC2, SLC22A7, APOB, ITIH1, CYP2C9, ACAA1, PCSK6, FMO5, SLC38A3, GOT1, SLC22A1, HGFAC, INHBC, SULT2A1, CRAT, GAMT, ANG, PLG,
GLUD1, MT-ATP6, HPX, C4A, APOM, APOC4-APOC2, ABCG5, ABCC2, CFI, ARG1, MAT1A, FGB, C2orf72, C5, SAA4, ETNPPL, APOA5, AGT, CP, HAO1, ABCC6P1, RBP5, ALDH2, ADH6, ARHGEF10L,
MT-ND4L, DPYS, PCYT2, RP4-608O15.3, MTATP6P1, ACOX2, MT-CO1, SMLR1, UGT2B10, RBP4, OGDHL, GLYAT, C8B, AGXT, MBL2, SARDH, ACSM5, GPT2, HSD17B6, PCK2, TM4SF5, APOC1, MT-ND5, ALDH4A1, MAOB,
EHHADH, ITIH3, PROC, TMPRSS6, POR, GCKR, AFM, ACY1, GLYATL1, GJB1, APOC3, ORM2, C4B, UGT1A4, SLC25A18, FTCD, SCARB1, ADH1A, BHMT2, MST1, SERPINA5, HYAL1, SERPINF2, UGT2B4, ALDH1L1,
SERPINA1, CHRD, SHMT1, TFR2, EPHX1, FGA, AMBP, FMO3, ITIH2, PON1, ASL, APOH, C2, MT-ND2, F13B, ALB, G6PC1, HPD, CPN2, PC, ASGR1, PROS1, ASGR2, PAH, SERPINA4,
SLC39A14, SERPINA10, ANGPTL3, AKR1C4, F7, ADH4, ORM1, LDHD, CES1, MT-ND6, FGG, UGT2B7, SLC23A2, CFB, HGD, C3, SDS, AGFG2, ABCC6, GPT, BAAT, MT-ND4, DCXR, SLC2A2, C6,
A2M, A1CF, F2, ABCB4, APOA2, SERPINC1, ITIH4, RP11-903H12.5, FGFR4, KNG1, F11, SLC27A2, C8A, CYP8B1, SEC16B, HLF, SERPINA7, VTN, HP, PIPOX, AHSG, SERPINF1, CFHR5, RGN, CYP4A11,
ENTPD5, MTND4P20, PRODH2, C4BPA, ABCG8, SERPINA11, CPB2, FGL1, MLXIPL, F12, HPR, TF, CYP2C8, GPX4, ACSM2B, TMT1A, MST1P2, SERPIND1, HRG, F5, HNF4A, C4B_2, HPN, ALDH3A2, PEBP1

Gene set: Leber hereditary optic neuropathy
